inositol catabolic process
Rattus norvegicus, Gene Ontology annotations

The chemical reactions and pathways resulting in the breakdown of inositol, 1,2,3,4,5,6-cyclohexanehexol, a growth factor for animals and microorganisms.

Identifier: GO:0019310
Synonyms: inositol breakdown; inositol catabolism; inositol degradation; vitamin Bh catabolic process; vitamin Bh catabolism
Parent terms: is a inositol metabolic process; is a polyol catabolic process
Aspect: biological process
Evidence codes: IBA biological aspect of ancestor; IEA electronic annotation; ISO sequence orthology; ISS sequence or structural similarity

Genes annotated directly (1):
- Miox (myo-inositol oxygenase): involved in, IEA; ISS; IBA; ISO
